protein serine/threonine phosphatase inhibitor activity
Saccharomyces cerevisiae S288C, Gene Ontology annotations

Binds to and stops, prevents or reduces the activity of a serine/threonine protein phosphatase, an enzyme that catalyzes the reaction: protein serine/threonine phosphate + H2O = protein serine/threonine + phosphate.

Identifier: GO:0004865
Parent terms: is a protein phosphatase inhibitor activity
Aspect: molecular function
Evidence codes: IBA biological aspect of ancestor; IDA direct assay; IEA electronic annotation; IGI genetic interaction; IMP mutant phenotype

Genes annotated directly (8):
- SDS24 (Sds24p): enables, IBA
- SDS22 (type 1 protein phosphatase-activating protein SDS22): enables, IGI with YPI1 PMID:17142459; IMP PMID:17142459
- SDS23 (Sds23p): enables, IBA
- IGO1 (phosphatase regulator): enables, IDA (has input protein phosphatase type 2A complex) PMID:23273919; IDA (has input CDC55; has input protein phosphatase type 2A complex) PMID:23273919; IMP (has input protein phosphatase type 2A complex) PMID:23273919; IDA (has input protein phosphatase type 2A complex) PMID:23861665
- RTS3 (Rts3p): enables, IDA PMID:41748572
- YPI1 (type 1 protein phosphatase-activating protein YPI1): enables, IDA PMID:14506263; IMP PMID:14506263; IEA
- ICE2 (Ice2p): enables, IGI with NEM1 (part of endoplasmic reticulum membrane biogenesis; has input SGD:S000217972) PMID:34617598; IMP (part of endoplasmic reticulum membrane biogenesis; has input SGD:S000217972) PMID:34617598; IBA
- SIS2 (phosphopantothenoylcysteine decarboxylase complex subunit SIS2): enables, IDA (has input PPZ1) PMID:9636153
